# XX lethal WBPhenotype:0000066

Organism: Caenorhabditis elegans
Source: WormEnrichr library Phenotypes WormBase 2018
Set type: genes associated with a phenotype

Genes (14):
capg-1, dpy-27, C05G5.7, dpy-30, umps-1, sdc-3, dpy-28, let-7, 21ur-12960, dpy-21, sex-1, dpy-23, sdc-2, dpy-26
